Organism: Caenorhabditis elegans
Source: WormBase anatomy annotations

Genes expressed here (8):
- ceh-41 (Homeobox domain-containing protein): WBPaper00040986
- elt-6 (Transcription factor elt-6): WBPaper00040986; WBPaper00004833
- nhr-49 (NR LBD domain-containing protein;Nuclear hormone receptor family member nhr-49): WBPaper00040986
- nhr-23 (Nuclear hormone receptor family member nhr-23): WBPaper00040986
- nhr-2 (Nuclear hormone receptor family member nhr-2): uncertain, WBPaper00002779
- egl-18 (Putative transcription factor egl-18): WBPaper00004833
- ten-1 (EGF-like domain-containing protein;Teneurin-1;Tox-GHH domain-containing protein): WBPaper00025239
- hcp-3 (Histone H3-like centromeric protein hcp-3): uncertain, WBPaper00005281

Structure: ABprappaap
embryonic cell
Identifier: WBbt:0005953
Parent terms: is a embryonic cell
